methylglyoxal reductase (NADPH) (acetol producing) activity
Rattus norvegicus, Gene Ontology annotations

Catalysis of the reaction: hydroxyacetone + NADP+ = H+ + methylglyoxal + NADPH.

Identifier: GO:1990002
Synonyms: methylglyoxal reductase (NADPH-dependent, acetol producing)
Parent terms: is a oxidoreductase activity, acting on the CH-OH group of donors, NAD or NADP as acceptor
Aspect: molecular function
Evidence codes: EXP inferred from experiment; IEA electronic annotation; ISO sequence orthology

Genes annotated directly (2):
- Kcnab2 (potassium voltage-gated channel subfamily A regulatory beta subunit 2): enables, EXP PMID:18672894; IEA
- Akr1a1 (aldo-keto reductase family 1 member A1): enables, EXP PMID:22820017; IEA; ISO
